Organism: Mus musculus
Source: miEAA, miRTarBase mature

microRNAs (1):
- mmu-miR-122-5p

microRNA set: Gde1
